# protein sumoylation (GO:0016925)

Organism: Caenorhabditis elegans
Source: WormEnrichr library GO Biological Process GeneRIF
Set type: genes linked to the term through PubMed papers that mention both

Genes (24):
- arl-13 (ADP-ribosylation factor-like protein 13B)
- bet-1 (Bromodomain-containing protein bet-1)
- brc-1 (Breast cancer type 1 susceptibility protein homolog;RING-type E3 ubiquitin transferase BRCA1)
- brd-1 (BRCA1-associated RING domain protein 1)
- crt-1 (Calreticulin)
- gei-17 (E3 SUMO-protein ligase gei-17)
- hpk-1 (Homeodomain-interacting protein kinase 1)
- hsf-1 (Heat shock transcription factor hsf-1)
- ifb-1 (Intermediate filament protein ifb-1)
- klp-19 (Kinesin-like protein klp-19)
- let-60 (Ras protein let-60)
- lin-1 (ETS domain-containing protein)
- max-1 (PH domain-containing protein)
- mep-1 (MOG interacting and ectopic P-granules protein 1)
- nhr-25 (Nuclear hormone receptor family member nhr-25)
- polh-1 (DNA polymerase eta)
- polk-1 (DNA polymerase kappa)
- pot-1 (Protection of telomeres homolog 1)
- smo-1 (Small ubiquitin-related modifier)
- sun-1 (Sun domain-containing protein 1)
- tbx-2 (T-box protein 2)
- ubc-9 (SUMO-conjugating enzyme UBC9)
- unc-37 (Transcription factor unc-37)
- xbp-1 (X-box-binding protein 1)
